# TCELL CYTOKINE INDUCED IL2 IL7 IL15 IL4

Organism: Homo sapiens
Source: SignatureDB (Staudt laboratory)

Genes (16):
- BCL2
- CASP3
- CD69
- CISH
- CSF1
- CSF2
- CXCR4
- DARS1
- DPP4
- DUSP6
- HIF3A
- IL18R1
- SNX10
- SOCS1
- TAC4
- XBP1
